microRNA set: negative regulation of integrin-mediated signaling pathway (GO:2001045)
Species: Homo sapiens
Database: miEAA, GO Annotations indirect mature

microRNAs (74):
- hsa-let-7a-5p
- hsa-let-7b-5p
- hsa-let-7c-5p
- hsa-let-7d-5p
- hsa-let-7e-5p
- hsa-let-7f-5p
- hsa-let-7g-5p
- hsa-let-7i-5p
- hsa-miR-1273h-5p
- hsa-miR-1281
- hsa-miR-1294
- hsa-miR-149-3p
- hsa-miR-181a-5p
- hsa-miR-202-3p
- hsa-miR-22-3p
- hsa-miR-222-3p
- hsa-miR-2278
- hsa-miR-3065-3p
- hsa-miR-30b-3p
- hsa-miR-30c-1-3p
- hsa-miR-30c-2-3p
- hsa-miR-3180
- hsa-miR-3180-3p
- hsa-miR-3184-5p
- hsa-miR-3190-3p
- hsa-miR-3196
- hsa-miR-335-5p
- hsa-miR-361-5p
- hsa-miR-3617-3p
- hsa-miR-3689a-3p
- hsa-miR-3689b-3p
- hsa-miR-3689c
- hsa-miR-383-3p
- hsa-miR-3929
- hsa-miR-3976
- hsa-miR-423-5p
- hsa-miR-4458
- hsa-miR-4478
- hsa-miR-4500
- hsa-miR-454-5p
- hsa-miR-4710
- hsa-miR-4722-5p
- hsa-miR-4728-5p
- hsa-miR-4786-5p
- hsa-miR-484
- hsa-miR-485-5p
- hsa-miR-515-5p
- hsa-miR-519e-5p
- hsa-miR-5695
- hsa-miR-6079
- hsa-miR-6134
- hsa-miR-6165
- hsa-miR-665
- hsa-miR-671-5p
- hsa-miR-6779-5p
- hsa-miR-6780a-5p
- hsa-miR-6785-5p
- hsa-miR-6788-5p
- hsa-miR-6799-5p
- hsa-miR-6816-5p
- hsa-miR-6828-5p
- hsa-miR-6883-5p
- hsa-miR-6884-5p
- hsa-miR-6888-5p
- hsa-miR-6894-5p
- hsa-miR-7106-5p
- hsa-miR-7160-5p
- hsa-miR-7162-3p
- hsa-miR-769-5p
- hsa-miR-7854-3p
- hsa-miR-877-3p
- hsa-miR-887-5p
- hsa-miR-92a-3p
- hsa-miR-98-5p
